NONMMUG042979
Mus musculus, miEAA, NPInter mature

microRNAs (40):
- mmu-miR-1192
- mmu-miR-1251-5p
- mmu-miR-129-2-3p
- mmu-miR-134-5p
- mmu-miR-141-3p
- mmu-miR-146a-5p
- mmu-miR-146b-5p
- mmu-miR-154-5p
- mmu-miR-186-5p
- mmu-miR-199a-5p
- mmu-miR-199b-5p
- mmu-miR-1a-3p
- mmu-miR-200a-3p
- mmu-miR-206-3p
- mmu-miR-208a-3p
- mmu-miR-31-5p
- mmu-miR-320-3p
- mmu-miR-335-5p
- mmu-miR-338-3p
- mmu-miR-340-5p
- mmu-miR-344d-3p
- mmu-miR-344e-3p
- mmu-miR-362-5p
- mmu-miR-369-3p
- mmu-miR-382-5p
- mmu-miR-409-3p
- mmu-miR-410-3p
- mmu-miR-490-3p
- mmu-miR-495-3p
- mmu-miR-497a-5p
- mmu-miR-499-5p
- mmu-miR-543-3p
- mmu-miR-6240
- mmu-miR-6349
- mmu-miR-6370
- mmu-miR-6382
- mmu-miR-670-3p
- mmu-miR-682
- mmu-miR-802-5p
- mmu-miR-876-5p
